Set: A431 Cytosol C1 30609389
Species: Homo sapiens
Database: Enrichr library SubCell BarCode
Set type: proteins located in a subcellular compartment
Resource: http://www.subcellbarcode.org/

Genes (356):
RAB3GAP1 BLOC1S2 KATNBL1 SNX10 BDNF USH1C DYNC1LI1 IFT57 SPATA33 TPD52L2 RAF1 AVL9 RNF44 ACTR3B TFEB MINDY1 ATP6V1B2 LYST FBXW11 TXNDC9 UBE2Q1 SH3BP5L DARS1 TMEM243 OAS2
ISG15 CCDC92 ATP6V1A TMOD3 ZZEF1 PSMB1 PHKA1 WHAMM ARHGEF18 N4BP2 CCT7 POLR2M IFT56 TBC1D8B ULK4 PSMA1 DNPEP TUBGCP6 NEMF TCP1 PHKG2 ARHGAP1 MYT1 METTL18 KIAA0930
MTMR6 TMEM268 EPRS1 EIF2B4 AIMP2 RUVBL1 RHOC APOBEC3A IARS1 TARBP1 TTLL4 BIK PHKB IFT122 DCTN3 SHOC1 SH2D5 AP4M1 AP1S2 PEX5 ZFYVE1 LARS1 QARS PRR5 GYS1
SNX16 DERA ABHD8 TCP11L2 KIF1C DYNLT3 GPN2 PROSER3 AGL ATP6V1H MAP2K5 TNRC6B AP4S1 ACTR3 TRIM26 PSMB7 SYAP1 MAGED1 MBNL3 USP16 SPIRE1 KARS1 PSMD3 PSMD1 PSMD12
SH3BGRL RABGAP1 FAM114A2 PSMC4 PSMD6 DIS3L2 TUBGCP2 ARFIP2 LTV1 MAST3 SYT14 UBR4 FOXO6 CLEC16A CLASP2 EIF2B2 UBE3C TTI2 RMI2 CCT5 SAMTOR TTBK2 ETNK1 BNIP2 ZBTB49
NDST2 EEF1E1 UPF3A HECTD3 PYM1 PSME4 ZFP36L2 OGFRL1 EIF2B3 EIF2S2 ELP3 CCT2 PIK3C2A GYG1 SNX4 ARHGAP24 TBC1D7 ARMCX5 FNIP1 PSMB2 MAP7D1 CAD RAPGEF5 LTF SDCBP
FRYL MTMR4 SHQ1 TUBGCP4 PRKD3 WDR72 PLIN3 PHF19 TOM1L2 CCT3 RPGR PSMA7 DDHD2 UBE2W IFT70B NAPB DCD MON2 ZNF274 CEP78 PSMD5 FBXL15 CORO7 RAD52 EIF2B1
TRAPPC5 PSMA4 ANKRD13A PSMC1 BIRC6 ZFP36L1 AURKA ENOX2 ADRM1 RAB3GAP2 ALB CCT8 SEC23IP GAN SMURF2 CCDC9 RNF10 TPD52L1 NEDD1 TIGD5 AP4E1 ZNF398 PSMD4 IZUMO1 KLHL18
VAT1 ZNF707 PSMC3 HEATR6 FZR1 ACTMAP LCA5 TRAPPC6B MTMR9 MKRN2OS PRKD2 AP1S1 ACTB INO80C PSMB8 DENND3 DDX6 MARCKS SNAP29 POLR2H DNAJC21 PATL1 CUL9 PSMC2 CFAP410
CCT6A ARFIP1 CINP COG4 CCT4 TMCO4 AFG2A PLAAT3 PSMD8 KHNYN PHKA2 NFX1 PSMA5 AKAP11 TEPSIN FTSJ1 PSMB9 GSDMC CMIP RTL10 ZNF329 THOC3 LPIN2 CP GABARAPL2
SNX6 GET3 CNTLN MAPKBP1 ASCC1 PSMD2 DSTYK DMWD PPP1R3D PAIP2B TYW3 ALDH16A1 PPP1R3B SH3GLB1 USP40 SNX7 SMCR8 EPG5 SH3BP5 RICTOR CPEB4 MAP3K5 PSMB6 RUNDC1 HERC1
MAPKAP1 CRCP RUVBL2 UPF3B SNX1 MTMR3 SYCE2 SGSM3 TRMT44 PLCXD1 CDC14A FAM117B TPD52 ANKRD36C SI DYNC1H1 FHAD1 IQCB1 ZMYND19 ARF4 PSMA6 GABARAP ITPK1 CAPZA1 UBL4A
MYO5A MTMR14 ATP6V1G1 CNBP UCHL5 MELK PSMD14 RPAP2 HAUS7 ATP6V1E1 PARPBP PSMD13 PDE2A TXNDC17 KIF1B CAPZA2 PSMD11 SNX2 KCMF1 FAM114A1 SFT2D1 PHACTR2 PSMA3 MAPK1IP1L OSBPL1A
DLGAP4 SLC35E4 WDR6 PGBD1 AP4B1 PEG10 ALOX12 SNX24 RARS1 KIAA0232 DOP1B HID1 R3HCC1 HECTD4 WDR81 MLX EIF2B5 PSMD7 PSMB5 NPL DMXL2 CUL7 AP3D1 MYO9A YBX2
SPATA7 ANKRD28 CAMK2N2 HAUS5 MAGEF1 ATP6V1D
